Compounds and their targets, DGIdb
Organism: Homo sapiens

[125I][TYR4]GHRELIN (HUMAN): GHSR (agonist; GuideToPharmacology)
[125I]TYR-ALA-HEXARELIN: GHSR (agonist; GuideToPharmacology)
SM-130,686: GHSR (agonist; GuideToPharmacology)
GHRP-6: GHSR (agonist; GuideToPharmacology)
EXAMORELIN: GHSR (agonist; GuideToPharmacology)
[35S]IBUTAMOREN: GHSR (agonist; GuideToPharmacology)
WFW-ISN-NH2: GHSR (agonist; GuideToPharmacology)
HM01: GHSR (agonist; GuideToPharmacology)
[125I][HIS9]GHRELIN (HUMAN): GHSR (agonist; GuideToPharmacology)
IBUTAMOREN: GHSR (agonist; GuideToPharmacology, TTD)
GSK1614343: GHSR (inhibitor; GuideToPharmacology)
YIL781: GHSR (inhibitor; GuideToPharmacology)
PF-6870961: GHSR (inhibitor; GuideToPharmacology)
JMV3008: GHSR (inhibitor; GuideToPharmacology)
ABBOTT 14C: GHSR (inhibitor; GuideToPharmacology)
BIM 28163: GHSR (inhibitor; GuideToPharmacology)
LIVER ENRICHED ANTIMICROBIAL PEPTIDE 2: GHSR (inhibitor; GuideToPharmacology)
[D-ARG1,D-PHE5,D-TRP7,9,LEU11]SUBSTANCE P: GHSR (inhibitor; GuideToPharmacology)
PF-05190457: GHSR (inhibitor; GuideToPharmacology, TTD)
PF-5190457: GHSR (inverse agonist; ChEMBL)
SAR438335: GIPR (TTD); GLP1R (TTD)
MAR701: GIPR (TdgClinicalTrial); GLP1R (TdgClinicalTrial)
GASTRIC INHIBITORY POLYPEPTIDE: GIPR (agonist; GuideToPharmacology)
HUMAN GIP(1-30)NH2: GIPR (agonist; GuideToPharmacology)
HUMAN GIP(3-42)NH2: GIPR (inhibitor; GuideToPharmacology)
HUMAN GIP(5-30)NH2: GIPR (inhibitor; GuideToPharmacology)
HUMAN GIP(3-30)NH2: GIPR (inhibitor; GuideToPharmacology)
MGIPANT-1: GIPR (inhibitor; GuideToPharmacology)
Act1: GJA1 (TTD)
Granexin gel: GJA1 (TTD)
L-GLUTAMIC ACID, N-PHTHALOYL: GLA (DTC)
PEGUNIGALSIDASE ALFA: GLA (TTD)
COLUBRINIC ACID: GLI1 (DTC)
4ALPHA-HYDROPEROXY-5-ENOVATODIOLIDE: GLI1 (DTC)
4-METHYLENE-5BETA-HYDROPEROXYOVATODIOLIDE: GLI1 (DTC)
2,3-DIHYDROWITHAFERIN A: GLI1 (DTC)
PMID26666870-Compound-16: GLI1 (TTD)
Imidazo bicyclic iminium derivative 2: GLI1 (TTD)
Imidazo bicyclic iminium derivative 1: GLI1 (TTD)
AdRTVP-1: GLIPR1 (TTD)
